Organism: Homo sapiens
Source: miEAA, miRTarBase mature

microRNAs (24):
hsa-miR-1247-3p, hsa-miR-1827, hsa-miR-186-5p, hsa-miR-1910-3p, hsa-miR-218-5p, hsa-miR-34b-3p, hsa-miR-3612, hsa-miR-3614-5p, hsa-miR-4327, hsa-miR-455-3p, hsa-miR-4649-3p, hsa-miR-4722-5p, hsa-miR-4768-3p, hsa-miR-6499-3p, hsa-miR-650, hsa-miR-6500-3p, hsa-miR-6511a-5p, hsa-miR-6516-5p, hsa-miR-665, hsa-miR-6807-5p, hsa-miR-6808-5p, hsa-miR-6893-5p, hsa-miR-7160-5p, hsa-miR-940

microRNA set: ZC3H8
